Set: MP:0005287 narrow eye opening
Species: Mus musculus
Database: Enrichr library MGI Mammalian Phenotype 2017
Set type: genes associated with a phenotype

Genes (31):
- Smurf2 (SMAD specific E3 ubiquitin protein ligase 2)
- Scd1 (stearoyl-Coenzyme A desaturase 1)
- Chrna3 (cholinergic receptor, nicotinic, alpha polypeptide 3)
- Thbs1 (thrombospondin 1)
- Gas1 (growth arrest specific 1)
- Rarg (retinoic acid receptor, gamma)
- Cyb561 (cytochrome b-561)
- Tuft1 (tuftelin 1)
- Ikzf2 (IKAROS family zinc finger 2)
- Cdo1 (cysteine dioxygenase 1, cytosolic)
- Edaradd (EDAR associated via death domain)
- Irx5 (Iroquois homeobox 5)
- Kntc1 (kinetochore associated 1)
- Grm1 (glutamate receptor, metabotropic 1)
- Sirt6 (sirtuin 6)
- Msx2 (msh homeobox 2)
- Sirt1 (sirtuin 1)
- Fras1 (Fraser extracellular matrix complex subunit 1)
- Barx2 (BarH-like homeobox 2)
- Spns2 (SPNS lysolipid transporter 2, sphingosine-1-phosphate)
- Fancl (Fanconi anemia, complementation group L)
- Ctnnb1 (catenin beta 1)
- Dlk1 (delta like non-canonical Notch ligand 1)
- Fgf10 (fibroblast growth factor 10)
- Ptpn2 (protein tyrosine phosphatase, non-receptor type 2)
- Prmt3 (protein arginine N-methyltransferase 3)
- Foxp3 (forkhead box P3)
- Rara (retinoic acid receptor, alpha)
- Rarb (retinoic acid receptor, beta)
- Smoc1 (SPARC related modular calcium binding 1)
- Eda (ectodysplasin-A)
